Organism: Homo sapiens
Source: miEAA, GO Annotations indirect mature

microRNAs (123):
hsa-let-7c-3p, hsa-miR-106a-5p, hsa-miR-106b-5p, hsa-miR-10a-5p, hsa-miR-10b-5p, hsa-miR-1178-5p, hsa-miR-1182, hsa-miR-1226-3p, hsa-miR-124-3p, hsa-miR-1249-5p, hsa-miR-1251-3p, hsa-miR-1285-3p, hsa-miR-1299, hsa-miR-1303, hsa-miR-1304-3p, hsa-miR-1307-3p, hsa-miR-130a-3p, hsa-miR-130b-3p, hsa-miR-1324, hsa-miR-1468-3p, hsa-miR-149-3p, hsa-miR-155-5p, hsa-miR-17-5p, hsa-miR-186-5p, hsa-miR-193a-5p,
hsa-miR-193b-5p, hsa-miR-198, hsa-miR-19a-3p, hsa-miR-19b-3p, hsa-miR-20a-5p, hsa-miR-20b-5p, hsa-miR-301a-3p, hsa-miR-301b-3p, hsa-miR-30a-5p, hsa-miR-30b-5p, hsa-miR-30c-5p, hsa-miR-30d-5p, hsa-miR-30e-5p, hsa-miR-3135b, hsa-miR-3153, hsa-miR-3174, hsa-miR-3187-3p, hsa-miR-3187-5p, hsa-miR-3202, hsa-miR-320a-3p, hsa-miR-320c, hsa-miR-3613-3p, hsa-miR-3620-3p, hsa-miR-3652, hsa-miR-3663-3p,
hsa-miR-3666, hsa-miR-374c-5p, hsa-miR-378a-5p, hsa-miR-4284, hsa-miR-4295, hsa-miR-431-5p, hsa-miR-4423-5p, hsa-miR-4430, hsa-miR-4435, hsa-miR-4533, hsa-miR-454-3p, hsa-miR-4662a-5p, hsa-miR-4676-5p, hsa-miR-4684-5p, hsa-miR-4695-5p, hsa-miR-4714-3p, hsa-miR-4728-5p, hsa-miR-4755-3p, hsa-miR-4772-3p, hsa-miR-4786-5p, hsa-miR-4793-5p, hsa-miR-483-5p, hsa-miR-5189-5p, hsa-miR-519a-3p, hsa-miR-519b-3p,
hsa-miR-519c-3p, hsa-miR-519d-3p, hsa-miR-521, hsa-miR-526b-3p, hsa-miR-526b-5p, hsa-miR-548aj-5p, hsa-miR-548aw, hsa-miR-548f-5p, hsa-miR-548g-5p, hsa-miR-548n, hsa-miR-548s, hsa-miR-548x-5p, hsa-miR-549a-3p, hsa-miR-5584-5p, hsa-miR-5693, hsa-miR-575, hsa-miR-583, hsa-miR-588, hsa-miR-612, hsa-miR-6128, hsa-miR-6501-5p, hsa-miR-655-3p, hsa-miR-661, hsa-miR-6730-5p, hsa-miR-6733-5p,
hsa-miR-6739-5p, hsa-miR-6741-3p, hsa-miR-6785-5p, hsa-miR-6797-5p, hsa-miR-6802-3p, hsa-miR-6825-5p, hsa-miR-6832-5p, hsa-miR-6849-3p, hsa-miR-6858-3p, hsa-miR-6860, hsa-miR-6865-3p, hsa-miR-6883-5p, hsa-miR-6890-3p, hsa-miR-708-5p, hsa-miR-744-3p, hsa-miR-7977, hsa-miR-875-3p, hsa-miR-877-3p, hsa-miR-891a-3p, hsa-miR-921, hsa-miR-92a-3p, hsa-miR-93-5p, hsa-miR-939-3p

microRNA set: RIG-I binding (GO:0039552)
